PACRG-AS3
Homo sapiens, Enrichr library lncHUB lncRNA Co-Expression

Set type: genes whose expression correlates most with the named gene across public RNA-seq samples
Resource: https://amp.pharm.mssm.edu/lnchub/

Genes (100):
ABCA2, AGPAT4, AMER2, ANKS1B, APBB1, B3GAT1, BACE1, CACNG7, CADM4, CARNS1, CCDC144A, CHADL, CLASP2, CLDN11, CLDND1, CMTM5, CNDP1, CNP, CNTN2, CNTNAP4, CNTNAP5, DBNDD2, DGKI, DNAJC6, DNM3,
DPYSL2, DPYSL5, ELAVL3, ELOA2, ERMN, FAM107A, FAM131B, FEZ1, FMNL2, GNAO1, GPM6B, GPR37, GPR62, GPRC5B, GRM3, HAPLN2, HEPACAM, KCNJ10, KLHL32, LIN7A, LMTK1, MAG, MAP6D1, MBP, MOB1B,
MOBP, MOG, MTURN, MVB12B, NKAIN2, OMG, OPALIN, OR1B1, OR1L8, OTUD7A, PAQR6, PDE1C, PLCZ1, PLEKHB1, PLP1, PPM1L, PPP2R2B, PRR18, QKI, RFTN2, RNF152, RUFY3, SEC14L5, SEPTIN4, SEPTIN8,
SH3GL3, SIRT2, SLAIN1, SLC16A7, SLC5A11, SLCO1A2, SPMIP2, STMN4, STPG2, SYS1-DBNDD2, SYT10, SYT11, THSD7A, TMEM144, TMEM235, TPPP, TTLL7, TTYH2, UGT8, UNC13C, VSTM2B, VXN, YAF2, ZBTB20, ZNF536
